Organism: Mus musculus
Source: Gene Ontology annotations
Aspect: molecular function
Evidence codes: IEA electronic annotation; ISO sequence orthology

Genes annotated directly (1):
- Scgb1a1 (secretoglobin, family 1A, member 1): enables, ISO; IEA

GO term: polychlorinated biphenyl binding
Binding to a polychlorinated biphenyl (PCB), a biphenyl compound containing between 2 and 10 chlorine atoms attached to the two benzene rings.
Identifier: GO:0097160
Synonyms: PCB binding; polychlorobiphenyl binding
Parent terms: is a binding
